Organism: Drosophila melanogaster
Source: FlyEnrichr library GO Biological Process 2018
Set type: genes annotated to a Gene Ontology biological process

Genes (16):
brk Mad mav babo put daw shn Cdc42 scw pnr dpp Med tkv l(2)gl wit sax

Set: transforming growth factor beta receptor signaling pathway (GO:0007179)
